# Znf326 Rnai 2.5 Fold

Organism: Homo sapiens
Source: Enrichr library Enrichr Users Contributed Lists 2020
Set type: gene lists contributed by users
Resource: https://maayanlab.cloud/Enrichr

Genes (109):
ACACA, ACAT1, ACAT2, ACSL3, AMOT, ANK3, ARFGAP3, ASXL1, ATP6V1A, ATXN2, BPTF, CAP2, CCDC88A, CHAC1, CHD6, CKAP5, CLASP1, CLASP2, COG2, CORO1A, CSF1, CTNNB1, CUX1, DCTN1, DHX8,
DHX9, DIAPH1, DMXL1, ECEL1, ECHDC1, ECT2, EFNA5, ENY2, EYA3, FKBP3, GFPT2, GLB1, GLO1, GNL3L, GPHN, GTPBP8, HIF1A, HNRNPM, HS6ST2, HSPA4L, IDS, INPP5D, INTS7, KRI1, LBR,
LRBA, LRRC40, MAP2K4, MDM2, MDN1, ME1, MKX, MLH1, MTMR4, MYCBP2, MYL6B, NDRG2, NOL9, NT5DC2, NUDT3, NUMA1, OAZ2, OSBPL8, OSTF1, PAN3, PDIA6, PINX1, PLA2G4A, POLK, POLR3A,
PPP1R9B, PSME3, PSME4, PTK2, RAB21, RAB3GAP2, RAD50, RFC5, RSPRY1, RTN4, SAP18, SCP2, SEMA6A, SFXN1, SHQ1, SLC36A4, SLIT2, SMAD2, SPTBN2, STK4, SUPT5H, TBC1D14, TBCE, TCERG1, TFRC,
TPP2, UBAP2L, UBR4, XPO5, XRN1, ZFAND1, ZFC3H1, ZFYVE21, ZMAT2
